# decreased nucleosome occupancy at subtelomere

Organism: Schizosaccharomyces pombe
Source: PomBase single-locus phenotype annotations

A cellular process phenotype observed in the vegetative growth phase of the life cycle in which nucleosome occupancy is lower than normal at subtelomeric regions. Nucleosome occupancy measures the tendency for DNA in a given region to be packaged into nucleosomes.

Genes whose perturbation gives this phenotype (1):
- pob3 (histone H2A-H2B chaperone, FACT complex subunit Pob3): pob3delta (deletion, Other) PMID:31837996

Identifier: FYPO:0007837
Synonyms: decreased nucleosome occupancy at subtelomere during vegetative growth; reduced nucleosome occupancy at subtelomere
Parent terms: is a abnormal nucleosome positioning in heterochromatin
